Cell type: Megakaryocyte, Bone marrow
Species: Homo sapiens
Database: CellMarker 2.0
Cell Ontology: CL:0000556
Papers: Harnessing hematopoietic stem cell low intracellular calcium improves their maintenance in vitro. Cell stem cell 2019 (PMID 31178255) | Heterogeneous bone-marrow stromal progenitors drive myelofibrosis via a druggable alarmin axis. Cell stem cell 2020 (PMID 33301706) | Tuning MPL signaling to influence hematopoietic stem cell differentiation and inhibit essential thrombocythemia progenitors. Proceedings of the National Academy of Sciences of the United States of America 2021 (PMID 33384332) | Characterization of Cellular Heterogeneity and an Immune Subpopulation of Human Megakaryocytes. Advanced science (Weinheim, Baden-Wurttemberg, Germany) 2021 (PMID 34042332) | Dysregulated hematopoiesis in bone marrow marks severe COVID-59. Cell discovery 2021 (PMID 34349096)
Tissue: Bone marrow
Condition: normal

Marker genes (6):
- CD48 (CD48 molecule): experiment (PMID 34042332)
- ITGA2B (integrin subunit alpha 2b): reported as CD41; experiment (PMID 31178255, 33301706, 33384332)
- PPBP (pro-platelet basic protein): experiment (PMID 33301706, 34349096)
- PF4 (platelet factor 4): experiment (PMID 33301706, 34349096)
- PTPRJ (protein tyrosine phosphatase receptor type J): reported as CD148; experiment (PMID 34042332)
- GP1BA (glycoprotein Ib platelet subunit alpha): experiment (PMID 33384332)
